CSTF1 (Homo sapiens): relations recorded in curated interaction databases

CSTF1 interacts with ACTC1 (BioGRID) [PMID 30890647]; ALDH9A1 (BioGRID) [PMID 24981860]; ASNS (BioGRID) [PMID 26344197]; ATF1 (BioGRID) [PMID 35271311]; ATG16L1 (BioGRID) [PMID 30196744]; BARD1 (IntAct/BioGRID/HPRD) [PMID 10477523, 11257228, 18842000, 20379136, 27591253, 28634376 and 1 more]; BIRC3 (BioGRID) [PMID 30948266]; BMI1 (BioGRID) [PMID 24457600]; BMP1 (IntAct/BioGRID) [PMID 28514442, 33961781]; BRCA1 (BioGRID/HPRD) [PMID 10477523, 11257228, 11278247, 29180510, 34591612]; BRD4 (BioGRID) [PMID 32416067]; CCT2 (BioGRID) [PMID 33961781]; CFTR (IntAct) [PMID 31324722]; CIC (BioGRID) [PMID 29844126]; CNPY3 (BioGRID) [PMID 35831314]; CPSF1 (BioGRID/HPRD) [PMID 10669729, 35831314]; CPSF2 (HPRD) [PMID 10669729]; CPSF3 (IntAct/BioGRID/HPRD) [PMID 10669729, 26496610, 35831314]; CPSF6 (BioGRID) [PMID 35271311]; CSTF2 (BioGRID/HPRD) [PMID 10477523, 10669729, 26344197]; CSTF2T (IntAct/BioGRID) [PMID 26344197, 28514442, 33961781]; CSTF3 (IntAct/BioGRID/HPRD) [PMID 10669729, 11459828, 26344197, 35177536, 35831314]; CYP1A1 (BioGRID) [PMID 26186194]; DCUN1D1 (BioGRID) [PMID 26344197]; DDX39A (BioGRID) [PMID 32393512].
CSTF1 interacts with DISC1 (IntAct) [PMID 29961565]; DLD (BioGRID) [PMID 26344197]; DLX6 (BioGRID) [PMID 33961781]; DNAAF5 (BioGRID) [PMID 26344197]; E2F1 (BIND) [PMID 12808131]; ERCC6 (BioGRID) [PMID 26030138]; ESR1 (IntAct/BioGRID) [PMID 31527615]; ESR2 (BioGRID) [PMID 29509190]; FAF1 (BioGRID) [PMID 28443643]; FBXO32 (BioGRID) [PMID 33462405]; FEM1A (BioGRID) [PMID 33961781]; FIP1L1 (IntAct/BioGRID) [PMID 26496610]; FUS (BioGRID) [PMID 35271311]; G3BP1 (BioGRID) [PMID 26777405]; GATA1 (IntAct/BioGRID) [PMID 35140242]; GCM2 (IntAct/BioGRID) [PMID 28514442]; GTF2E2 (IntAct/BioGRID) [PMID 28514442]; H2AC20 (BioGRID) [PMID 29180510]; HNF4A (BIND) [PMID 14988562]; HNRNPA1 (BioGRID) [PMID 22446626]; HSPBP1 (BioGRID) [PMID 26344197]; ITFG1 (BioGRID) [PMID 25437307]; KIF14 (BioGRID) [PMID 31586073]; LMO2 (IntAct/BioGRID) [PMID 28514442]; LRRK2 (IntAct) [PMID 31046837].
CSTF1 interacts with MAPK3 (BioGRID) [PMID 26344197]; MAX (BIND) [PMID 12808131]; MEN1 (BioGRID) [PMID 35850772]; MFAP4 (BioGRID) [PMID 33961781]; MIR140 (BioGRID) [PMID 28431233]; MIR206 (BioGRID) [PMID 28431233]; MIR92A2 (BioGRID) [PMID 28431233]; MIRLET7A3 (BioGRID) [PMID 28431233]; MIRLET7I (BioGRID) [PMID 28431233]; MPG (BioGRID) [PMID 23537643]; MYC (BioGRID) [PMID 29467282]; NDRG3 (BioGRID) [PMID 26344197]; NFATC2 (BioGRID) [PMID 27637333]; NMD3 (BioGRID) [PMID 26344197]; NPEPL1 (BioGRID) [PMID 26344197]; NUPR1 (BioGRID) [PMID 32780723]; OPTN (BioGRID) [PMID 33545068]; PAFAH1B1 (BioGRID) [PMID 26344197]; PARN (BioGRID) [PMID 20379136]; PCNA (IntAct) [PMID 10477523]; PLEKHA4 (BioGRID) [PMID 31091453]; PLK2 (BioGRID) [PMID 26186194]; POLR1A (IntAct) [PMID 10477523]; POLR2A (BioGRID/HPRD) [PMID 9002523, 11459828, 29180510]; PRKN (BioGRID) [PMID 35256949, 35509820].
CSTF1 interacts with PRNP (BioGRID) [PMID 36543142]; RACGAP1 (IntAct/BioGRID) [PMID 28514442]; RBM14 (BioGRID) [PMID 35271311]; RRM2 (BioGRID) [PMID 26344197]; SLCO1A2 (BioGRID) [PMID 28514442, 33961781]; SNRNP70 (BioGRID) [PMID 29802200]; SNRPA (BioGRID) [PMID 35271311]; SNRPB (BioGRID) [PMID 33961781]; SNRPN (IntAct/BioGRID) [PMID 28514442, 33961781]; SYMPK (BioGRID/HPRD) [PMID 10669729, 35831314]; TARDBP (BioGRID) [PMID 26344197]; TNIP2 (BioGRID) [PMID 27609421]; TNS2 (BioGRID) [PMID 28675297]; TOLLIP (IntAct/BioGRID) [PMID 21903422, 33961781]; TOP1 (BioGRID) [PMID 35271311]; TRIM67 (BioGRID) [PMID 36215168]; TTC27 (BioGRID) [PMID 26344197]; UBE2O (BioGRID) [PMID 36273042]; UBQLN2 (BioGRID) [PMID 33277362]; UBXN7 (BioGRID) [PMID 26389662]; USP15 (IntAct/BioGRID) [PMID 19615732]; VCP (BioGRID) [PMID 29180510]; WEE2-AS1 (BioGRID) [PMID 36168628]; XPO6 (BioGRID) [PMID 26344197]; YAP1 (BioGRID) [PMID 25796446].
CSTF1 interacts with ZBED1 (IntAct/BioGRID) [PMID 28514442, 33961781]; ZBTB10 (BioGRID) [PMID 30629181]; ZRANB1 (BioGRID) [PMID 35944360].
CSTF1 is in a complex with BARD1 (CORUM) [PMID 10477523]; BRCA1 (CORUM) [PMID 10477523]; CPSF1 (CORUM) [PMID 10669729]; CPSF2 (CORUM) [PMID 10669729]; CPSF3 (CORUM) [PMID 10669729]; CSTF2 (IntAct/CORUM) [PMID 10477523, 10669729, 14681455, 29186539, 35177536]; CSTF2T (IntAct) [PMID 10669729, 14681455, 24957598, 29186539, 35177536]; CSTF3 (IntAct/CORUM) [PMID 10477523, 10669729, 14681455, 24957598, 29186539, 35177536]; SYMPK (CORUM) [PMID 10669729].